Gene list: Aspartylglycosaminuria
Species: Homo sapiens
Database: Enrichr library Rare Diseases AutoRIF ARCHS4 Predictions
Set type: genes associated with a disease
Resource: https://amp.pharm.mssm.edu/geneshot/

Genes (200):
ACE2 ACSL5 ACTR2 ACTR3 ADAMDEC1 ADCY7 ADGRE5 ALDOB ANPEP ANXA11 AOAH AOC1 AP5B1 APOBR ARAP1 ARHGAP27 ARHGAP30 ARHGAP4 ARHGEF2 ARPC1B ARRB2 BCL3 BTNL3 BTNL8 CAPG
CCR1 CD4 CD53 CD68 CDHR2 CDHR5 CES2 CHP2 CHST11 CLCA1 CLDN15 CLRN3 CPO CREB3L3 CSF2RB CSK CTDSP1 CTSS CTSZ CYBB CYTH1 CYTH4 DEFA5 DEFA6 DGAT1
DNM2 DOCK2 DPEP1 EFHD2 EHBP1L1 ELF4 EMILIN2 ENPEP ENTPD8 EPS8L3 ERAP1 FABP2 FCGRT FERMT3 FES FLII FMNL1 FURIN GAK GBA3 GMIP GNAI2 GRK2 GRN GUCA2A
GUCA2B GUCY2C HCK HCLS1 HK3 HLA-B HLA-DRB1 HLA-E HSD17B11 IFNGR2 IL13RA1 IL17RA IRF5 ITGAM ITGAX KLF13 LAPTM5 LCP1 LGALS9 LRP10 LSP1 LYN MAN2B1 MAP3K11 MCL1
MEP1A MEP1B MGAM MGAT1 MISP MOGAT2 MPEG1 MSN MVP MYO15B MYO1A MYO9B NAALADL1 NADK NCF2 NCF4 NCKAP1L NHERF4 NRROS NUCB1 PACSIN2 PARP4 PARVG PHGR1 PIK3AP1
PIK3R5 PLB1 PLCB2 PLCB3 PLEKHO2 PNPLA6 PPM1M PPP1R18 PRAP1 PRKCD PSAP PTPN6 RAB5C RAPGEF1 RELT RHOG RIN3 RPS6KA1 SBNO2 SCAMP2 SECTM1 SELENOP SH3BP1 SHKBP1 SI
SIPA1 SLC10A2 SLC13A2 SLC15A3 SLC23A1 SLC36A1 SLC39A5 SLC5A1 SLC5A12 SLC6A19 SLC7A7 SLC7A9 SLC8B1 SPI1 SQOR STAT6 STXBP2 SYK TAGLN2 TAP1 TBXAS1 TCIRG1 TDP2 TEP1 TGOLN2
THEMIS2 TLN1 TLR2 TMBIM1 TMEM127 TMIGD1 TNFRSF14 TNFRSF1A TNFRSF1B TNFSF13 TPP1 TRAPPC10 TRIM25 TYK2 UBA7 UNC13D UNC93B1 VASP VDR VILL VSIR WDR1 WDR81 WIPF1 XPNPEP2
